Term: molaris
Species: Homo sapiens
Database: TISSUES (Jensen lab), knowledge channel; confidence from 1 to 5
Description: A tooth with a rounded or flattened surface adapted for grinding; specifically: one of the cheek teeth in mammals behind the incisors and canines.
Identifier: BTO:0001759
Parent terms: is a tooth
Aspect: BrendaTissueOBO

Genes annotated directly (2):
- AMBN (ameloblastin): confidence 4, UniProtKB-RC
- DMP1 (dentin matrix acidic phosphoprotein 1): confidence 4, UniProtKB-RC
